Pseudohypoaldosteronism type 2B
Homo sapiens, Orphanet rare diseases and associated genes

Identifier: ORPHA:88939
Parent terms: is a Pseudohypoaldosteronism type 2

Associated genes (1):
- WNK4 (WNK lysine deficient protein kinase 4): disease-causing germline mutation(s), PMID:22073419
